Organism: Homo sapiens
Source: Harmonizome dataset GO Biological Process Annotations 2025
Set type: biological process
Association: gene-biological process associations from curated gene annotations
Measurement: association by literature curation

Genes (35):
ADRA1A ANK2 ATP1B1 ATP2A2 BMP10 CALM1 CALM2 CALM3 CAV3 CHGA FPGT-TNNI3K GJA5 HCN4 KCNQ1 NANOS1 NKX2-5 NPPA P2RX4 PDE4B PDE4D PIK3CG PLN PRKCA RGS2 RNF207
RYR2 SCN10A SCN5A SLC8A1 SLC9A1 SMAD7 SRI STC1 TNNI3 ZC3H12A

Set: regulation of cardiac muscle contraction
Any process that modulates the frequency, rate or extent of cardiac muscle contraction. (Gene Ontology, GO_0055117)
Link: http://amigo.geneontology.org/amigo/term/GO:0055117
